Set: Marek disease
Species: Homo sapiens
Database: Enrichr library Rare Diseases AutoRIF Gene Lists
Set type: genes associated with a disease
Resource: https://amp.pharm.mssm.edu/geneshot/

Genes (135):
- ABO (ABO, alpha 1-3-N-acetylgalactosaminyltransferase and alpha 1-3-galactosyltransferase)
- ACE (angiotensin I converting enzyme)
- AHR (aryl hydrocarbon receptor)
- ANG (angiogenin)
- APC (APC regulator of Wnt signaling pathway)
- APOA1 (apolipoprotein A1)
- APOE (apolipoprotein E)
- BAX (BCL2 associated X, apoptosis regulator)
- BCHE (butyrylcholinesterase)
- BCL2 (BCL2 apoptosis regulator)
- BCR (BCR activator of RhoGEF and GTPase)
- BDNF (brain derived neurotrophic factor)
- BRCA1 (BRCA1 DNA repair associated)
- C2 (complement C2)
- C3 (complement C3)
- CAD (carbamoyl-phosphate synthetase 2, aspartate transcarbamylase, and dihydroorotase)
- CAPS (calcyphosine)
- CCL4 (C-C motif chemokine ligand 4)
- CCNE1 (cyclin E1)
- CCR5 (C-C motif chemokine receptor 5)
- CD14 (CD14 molecule)
- CD28 (CD28 molecule)
- CD34 (CD34 molecule)
- CD4 (CD4 molecule)
- CD40 (CD40 molecule)
- CD44 (CD44 molecule (IN blood group))
- CD79A (CD79a molecule)
- CD83 (CD83 molecule)
- CD86 (CD86 molecule)
- CDKN2A (cyclin dependent kinase inhibitor 2A)
- CEACAM5 (CEA cell adhesion molecule 5)
- CIT (citron rho-interacting serine/threonine kinase)
- COIL (coilin)
- CPE (carboxypeptidase E)
- CRP (C-reactive protein)
- CSK (C-terminal Src kinase)
- CYP19A1 (cytochrome P450 family 19 subfamily A member 1)
- DGKQ (diacylglycerol kinase theta)
- DROSHA (drosha ribonuclease III)
- EDEM1 (ER degradation enhancing alpha-mannosidase like protein 1)
- F2 (coagulation factor II, thrombin)
- F3 (coagulation factor III, tissue factor)
- FAS (Fas cell surface death receptor)
- FBN1 (fibrillin 1)
- FOS (Fos proto-oncogene, AP-1 transcription factor subunit)
- FOSB (FosB proto-oncogene, AP-1 transcription factor subunit)
- FOXP3 (forkhead box P3)
- FRY (FRY microtubule binding protein)
- GAK (cyclin G associated kinase)
- GAN (gigaxonin)
- GAPDH (glyceraldehyde-3-phosphate dehydrogenase)
- GBA1 (glucosylceramidase beta 1)
- GDA (guanine deaminase)
- GPI (glucose-6-phosphate isomerase)
- GSTP1 (glutathione S-transferase pi 1)
- GZMA (granzyme A)
- HBA1 (hemoglobin subunit alpha 1)
- HDAC8 (histone deacetylase 8)
- HGF (hepatocyte growth factor)
- HIC1 (HIC ZBTB transcriptional repressor 1)
- HLA-B (major histocompatibility complex, class I, B)
- HP (haptoglobin)
- IAPP (islet amyloid polypeptide)
- ICAM1 (intercellular adhesion molecule 1)
- IGFBP3 (insulin like growth factor binding protein 3)
- IL10 (interleukin 10)
- IL17C (interleukin 17C)
- IL18 (interleukin 18)
- IL6 (interleukin 6)
- ITGA8 (integrin subunit alpha 8)
- JARID2 (jumonji and AT-rich interaction domain containing 2)
- KDR (kinase insert domain receptor)
- KIN (Kin17 DNA and RNA binding protein)
- KIT (KIT proto-oncogene, receptor tyrosine kinase)
- LAT (linker for activation of T cells)
- LIPE (lipase E, hormone sensitive type)
- LRRK2 (leucine rich repeat kinase 2)
- LTB (lymphotoxin beta)
- MAK (male germ cell associated kinase)
- MAL (mal, T cell differentiation protein (MAL blood group))
- MALL (mal, T cell differentiation protein like)
- MAPT (microtubule associated protein tau)
- MDM2 (MDM2 proto-oncogene)
- MIP (major intrinsic protein of lens fiber)
- MMUT (methylmalonyl-CoA mutase)
- MOS (MOS proto-oncogene, serine/threonine kinase)
- MTOR (mechanistic target of rapamycin kinase)
- MUSK (muscle associated receptor tyrosine kinase)
- MYB (MYB proto-oncogene, transcription factor)
- MYBL1 (MYB proto-oncogene like 1)
- MYC (MYC proto-oncogene, bHLH transcription factor)
- MYD88 (MYD88 innate immune signal transduction adaptor)
- NES (nestin)
- NODAL (nodal growth differentiation factor)
- PCNA (proliferating cell nuclear antigen)
- POLI (DNA polymerase iota)
- POMC (proopiomelanocortin)
- PRKN (parkin RBR E3 ubiquitin protein ligase)
- PRL (prolactin)
- PTGS2 (prostaglandin-endoperoxide synthase 2)
- PTPN11 (protein tyrosine phosphatase non-receptor type 11)
- PVR (PVR cell adhesion molecule)
- REN (renin)
- RHO (rhodopsin)
- RIDA (reactive intermediate imine deaminase A)
- RP1 (RP1 axonemal microtubule associated)
- RP9 (RP9 pre-mRNA splicing factor)
- RPS2 (ribosomal protein S2)
- SATB1 (SATB homeobox 1)
- SCD (stearoyl-CoA desaturase)
- SLC6A3 (solute carrier family 6 member 3)
- SMAD2 (SMAD family member 2)
- SNCA (synuclein alpha)
- SOCS1 (suppressor of cytokine signaling 1)
- SOCS3 (suppressor of cytokine signaling 3)
- SRC (SRC proto-oncogene, non-receptor tyrosine kinase)
- SRF (serum response factor)
- STAT3 (signal transducer and activator of transcription 3)
- STS (steroid sulfatase)
- TCF12 (transcription factor 12)
- TERT (telomerase reverse transcriptase)
- TGFB1 (transforming growth factor beta 1)
- TLE5 (TLE family member 5, transcriptional modulator)
- TLR3 (toll like receptor 3)
- TLR4 (toll like receptor 4)
- TLR5 (toll like receptor 5)
- TLR7 (toll like receptor 7)
- TNF (tumor necrosis factor)
- TP53 (tumor protein p53)
- TRH (thyrotropin releasing hormone)
- TTPA (alpha tocopherol transfer protein)
- TYR (tyrosinase)
- VEGFA (vascular endothelial growth factor A)
- VWF (von Willebrand factor)
- XBP1 (X-box binding protein 1)
